Organism: Mus musculus
Source: miEAA, GO Annotations indirect mature

microRNAs (7):
mmu-miR-19b-3p, mmu-miR-324-3p, mmu-miR-149-5p, mmu-miR-15a-5p, mmu-miR-758-3p, mmu-miR-24-3p, mmu-miR-181a-5p

microRNA set: negative regulation of cell morphogenesis involved in differentiation (GO:0010771)
